# Actin Filament Organization (GO:0007015)

Organism: Homo sapiens
Source: Enrichr library GO Biological Process 2026
Set type: genes annotated to a Gene Ontology biological process
Resource: http://www.geneontology.org/

Genes (173):
RHOV, INPPL1, MYO15A, BAIAP2, DNM2, MYO5A, SH3KBP1, RUFY3, RAC2, MYO5B, MYO1B, CORO2B, ELMO1, RND1, TMOD2, TLE6, CARMIL2, TPM1, MYO6, EMP2, RHOB, ARAP1, CORO2A, TCAP, ENAH,
RHOU, LCP1, MYO1C, ARHGAP12, DSTN, PLA2G1B, DSG3, CORO1C, WASL, CNN2, RHOBTB2, PPP1R9B, LMOD1, ELMO3, PLS1, MARCKSL1, GAS2, VIL1, TMOD1, RHOG, SCIN, EPS8, TPM4, ACTA1, LMOD2,
ELMO2, CDC42, GHRL, RFLNA, PPP1R9A, CORO1A, CAP2, MYO1G, NLRP5, KHDC3L, MAD2L2, BAIAP2L1, DPYSL3, MYO1D, SPIRE1, VASP, GAS2L2, ACTC1, FHOD1, TMOD4, BAIAP2L2, RHOC, RND2, SHROOM4, SAMD14,
MYO1H, HCLS1, TRPV3, SHROOM3, NEBL, CD2AP, LMOD3, BCAR1, SH3BP1, RHOF, LIMS1, FLII, CAPG, MYO1E, PROX1, CNN3, RHOQ, MYO7A, MYO1F, WIPF1, WHAMM, RHOJ, GHSR, DLG1, EVL,
RND3, MYO5C, RFLNB, TPM2, CGNL1, CLRN1, POF1B, CORO7, TPM3, RHOH, MYO19, ARHGEF12, SVIL, CORO6, PARVA, CORO1B, ILK, KASH5, ABI2, SPIRE2, ERMN, AVIL, TMOD3, MYO1A, FLNA,
RAC3, CARMIL1, MYO7B, COBL, XIRP2, XIRP1, TTN, ZBED3, TRPV4, SHROOM2, GIPC1, RHOBTB1, AIF1, CAP1, FHOD3, ARHGAP36, TAGLN2, ARHGAP6, EFHD2, NEB, ARHGAP25, GAS2L1, OOEP, SETD3, VILL,
MNMIP1, DBN1, BIN3, MARCKS, RAC1, HIP1, HIP1R, AQP2, TAGLN3, ALDOA, SPTA1, ACTN1, ABI1, PLS3, WAS, ARHGEF2, NRAP, CNN1, CDC42EP2, GSN, SH3BP4, GAS2L3, ARPC4
